COCAINE HYDROCHLORIDE
Homo sapiens, DGIdb

Targets (10):
- SCN10A (sodium voltage-gated channel alpha subunit 10): blocker; ChEMBL
- SCN11A (sodium voltage-gated channel alpha subunit 11): blocker; ChEMBL
- SCN1A (sodium voltage-gated channel alpha subunit 1): blocker; ChEMBL
- SCN2A (sodium voltage-gated channel alpha subunit 2): blocker; ChEMBL
- SCN3A (sodium voltage-gated channel alpha subunit 3): blocker; ChEMBL
- SCN4A (sodium voltage-gated channel alpha subunit 4): blocker; ChEMBL
- SCN5A (sodium voltage-gated channel alpha subunit 5): blocker; ChEMBL
- SCN7A (sodium voltage-gated channel alpha subunit 7): blocker; ChEMBL
- SCN8A (sodium voltage-gated channel alpha subunit 8): blocker; ChEMBL
- SCN9A (sodium voltage-gated channel alpha subunit 9): blocker; ChEMBL
